ZBTB41 (Homo sapiens): relations recorded in curated interaction databases

ZBTB41 interacts with ADARB1 (BioGRID) [PMID 33961781]; DDX39A (BioGRID) [PMID 32393512]; ELAVL1 (BioGRID) [PMID 19322201]; RNF123 (BioGRID) [PMID 29676528]; RPL13 (BioGRID) [PMID 33961781]; RPL3 (BioGRID) [PMID 33961781]; RPL36 (BioGRID) [PMID 33961781]; RPL7A (BioGRID) [PMID 33961781]; RPLP0 (BioGRID) [PMID 33961781]; VIRMA (BioGRID) [PMID 29507755].